# ZNF530 (zinc finger protein 530)

Organism: Homo sapiens
Source: ChEA3 tissue library, urinary
Content: genes co-expressed with the factor in samples of this tissue

Co-expressed genes (300):
MTBP, DDX55, EXOSC2, LINC02210, CHRNA5, ZNF230, DBF4B, WDR62, NUP43, ZNF283, RPL7L1, ZNF714, GTF2H2, ESCO2, WDR76, UMPS, CENPL, NEU3, SKA1, ZNF234, ZNF829, KIF18B, SF3B3, ZNF620, EMC3-AS1,
MTPAP, FANCD2, PUS1, NAA25, POLR2D, GINS4, ZNF584, ZNF567, SCO1, NUP42, MCM8, TEFM, MMS22L, LRRC37A9P, QTRT2, C19orf47, METTL2A, ZNF8, RBM28, DFFB, CPSF2, ZSCAN12, RAD51C, SMYD4, TTF2,
CEP76, CCDC150, DDX52, SPC24, PROSER3, ZKSCAN8P1, METTL16, AOC2, UTP6, TRIM65, AUNIP, CEP57L1, CWF19L1, ZYG11A, NOM1, DFFA, NOL9, SUV39H2, MEIOC, CENPK, ORC6, SLFNL1, MPHOSPH9, NUDT19, TRIM59,
GPN2, NUP155, PSMG4, HELLS, TXLNA, FAAP24, FBXO22, SLC25A19, BRCA1, PLD6, ARHGEF39, LA16C-431H6.6, ZNF382, ZNF17, NRDE2, ARIH2, KCNJ14, TUBGCP4, IRGQ, SNRPD1, METTL6, FERRY3, C17orf75, RPS6KB1, RP11-444E17.6,
WDR12, PDCD6IPP2, SRSF10, EXOSC6, DGCR8, COA7, EPHA10, ZNF639, LSM11, RP11-63K6.1, AIRIM, NUP35, ATP6V0A2, HAUS3, COG8, NEK2, CCDC163, ISG20L2, NPLOC4, UFD1, ZNF850, ADAT2, ANKLE2, MSS51, KHDC4,
TYW5, NT5DC3, THOC5, ZRANB3, SGO2, PLCXD1, DUSP28, MAPKAPK5, ZNF483, RAD1, COX6B2, C12orf43, IPO9, MOCS3, PANO1, SNIP1, FCF1, METTL2B, DNAJC24, KLHDC4, ZNF70, HARS1, SLC35G6, PTCD1, RPUSD3,
XRCC2, GNG4, HSPA8P3, PDE12, GMEB1, RP11-849F2.7, ZNF169, PSPN, GINS1, AMD1P4, DAZAP1, RPP14, PTBP2, ZNF215, BRIP1, ZFP30, TRAPPC2, RAD51D, XPO1, ZNF557, HIF1AN, STMND1, AP5S1, SPATA21, CEP97,
ZNF716, CCDC142, ZBTB25, RP5-859M6.1, P2RX5-TAX1BP3, ESCO1, UBE3D, IZUMO1, IBA57, DNAJC7, AC074019.2, ZNF383, OTUD3, AL353898.1, NUP85, MORN3, SLC60A2, PGAM5, GFI1B, NKAP, BTN2A3P, SPRYD4, GEMIN6, LBHD1, OPA3,
TSPAN10, AC011043.2, AC011841.1, LRRC58, UTP11, TSLIG3C, RP3-408N23.4, GTF2H3, TADA2A, TCEANC2, STKLD1, SUZ12P1, WRAP73, ZNF461, WDR55, FAM216A, CNOT10, AGO3, BCAS4, ZNF766, MDS2, TONSL, GRWD1, THUMPD3, XXBAC-BCX105G6.12,
NCBP3, LRIG2, CYP3A43, GNAI3, RPS6P20, WNT8B, DDX11, SAMD4B, RPL21P121, ZKSCAN5, OR1AB1P, AC111200.2, MRPS16, ZNF431, C6orf141, PTGES3L, AP006285.1, AP006285.2, SPRED3, CTD-2026D20.3, DCAF4L1, ZBTB8A, NME6, ASB6, HMGB1P8,
ZNF445, PIF1, SMG1P7, RAD18, SCAND2P, WDR73, RP11-58A11.2, ZCCHC8, AP1M1, ATAD3B, ZNF419, DMC1, GATD1, CRCP, TOR1AIP2, BTBD18, IL40, LRRC34, ANAPC7, RP11-345J4.5, ZSCAN25, TUBD1, CA5A, ZNF713, TSSK4,
ITGA2B, MTO1, UBXN2A, TAF8, NUP210L, BTBD10P2, RP13-130D24.1, ZNF90P3, TLCD2, ZBTB8B, CHEK2, ZNF549, RUVBL1, PIGL, ART3, CNBD2, SLC35E3, ECT2L, POLR1G, CYRIB, TAS2R31, MED28, PRR3, PBOV1, RP11-570L14.1
